alternative mRNA splicing, via spliceosome
Candida albicans SC5314, Gene Ontology annotations

The process of generating multiple mRNA molecules from a given set of exons by differential use of exons from the primary transcript(s) to form multiple mature mRNAs that vary in their exon composition.

Identifier: GO:0000380
Synonyms: alternative nuclear mRNA splicing, via spliceosome
Parent terms: is a mRNA splicing, via spliceosome
Aspect: biological process
Evidence codes: IBA biological aspect of ancestor

Genes annotated directly (1):
- DBP2 (DEAD-box ATP-dependent RNA helicase): involved in, IBA
